# negative regulation by symbiont of host apoptotic process

Organism: Homo sapiens
Source: miEAA, miRPathDB GO Biological process mature

microRNAs (2):
hsa-miR-29a-3p, hsa-miR-34a-5p
